Organism: Danio rerio
Source: Gene Ontology annotations
Aspect: biological process
Evidence codes: IBA biological aspect of ancestor; IEA electronic annotation; IMP mutant phenotype; ISS sequence or structural similarity

Genes annotated directly (2):
- dnmt1 (DNA methyltransferase 1): acts upstream of or within, IMP PMID:15937923; IMP PMID:19631206; IMP PMID:28882847 | involved in, IBA
- uhrf1 (ubiquitin-like with PHD and ring finger domains 1): acts upstream of or within, IMP PMID:20395551; IMP PMID:25730872 | involved in, ISS; IBA; IEA

GO term: negative regulation of gene expression via chromosomal CpG island methylation
An epigenetic gene regulation mechanism that negatively regulates gene expression by methylation of cytosine residues in chromosomal CpG islands. CpG islands are genomic regions that contain a high frequency of the CG dinucleotide associated with the transcription start site of genes.
Identifier: GO:0044027
Synonyms: DNA hypermethylation of CpG island; epigenetic regulation of gene expression via CpG island hypermethylation; hypermethylation of CpG island; negative regulation of gene expression via chromosomal CpG dinucleotide methylation; negative regulation of gene expression via chromosomal DNA cytosine methylation; negative regulation of gene expression via CpG island hypermethylation
Parent terms: is a negative regulation of gene expression, epigenetic
